# cellular response to diacyl bacterial lipopeptide

Organism: Sus scrofa
Source: Gene Ontology annotations
Aspect: biological process
Evidence codes: IBA biological aspect of ancestor

Any process that results in a change in state or activity of a cell (in terms of movement, secretion, enzyme production, gene expression, etc.) as a result of a diacylated bacterial lipopeptide stimulus.

Genes annotated directly (1):
- TLR6 (toll like receptor 6): involved in, IBA

Identifier: GO:0071726
Synonyms: cellular response to diacylated bacterial lipoprotein
Parent terms: is a cellular response to bacterial lipopeptide; is a response to diacyl bacterial lipopeptide
